# cytoplasmic side of plasma membrane

Organism: Bos taurus
Source: Gene Ontology annotations
Aspect: cellular component
Evidence codes: IBA biological aspect of ancestor; IDA direct assay; IEA electronic annotation; ISS sequence or structural similarity

The leaflet of the plasma membrane that faces the cytoplasm, including any protein embedded in, attached to, or peripherally associated with it.

Genes annotated directly (9):
- STAC (SH3 and cysteine rich domain): located in, IEA; ISS | is active in, IBA
- RHOA (ras homolog family member A): located in, ISS; IEA
- GNAO1 (G protein subunit alpha o1): is active in, ISS
- JUP (junction plakoglobin): located in, IDA PMID:3530498
- GNAI1 (G protein subunit alpha i1): located in, IEA; ISS
- PKP4 (plakophilin 4): located in, ISS; IEA
- CHMP4A (charged multivesicular body protein 4A): located in, IEA | is active in, IBA
- RASGRP4 (RAS guanyl releasing protein 4): located in, ISS; IEA
- NCF1 (neutrophil cytosolic factor 1): located in, IEA; ISS

Genes annotated directly: located in, IEA (33):
- A0AAA9TJX2
- AKAP5 (A-kinase anchoring protein 5)
- ANK1 (ankyrin 1)
- ASPSCR1 (ASPSCR1 tether for SLC2A4, UBX domain containing)
- CDH1 (cadherin 1)
- CDK16 (cyclin dependent kinase 16)
- CYTH1 (cytohesin 1)
- DSG1 (desmoglein 1)
- EFCAB7 (EF-hand calcium binding domain 7)
- ESYT3 (extended synaptotagmin 3)
- FER (FER tyrosine kinase)
- G6PD (glucose-6-phosphate dehydrogenase)
- GEM (GTP binding protein overexpressed in skeletal muscle)
- GNAI2 (G protein subunit alpha i2)
- GNAQ (G protein subunit alpha q)
- HCK (HCK proto-oncogene, Src family tyrosine kinase)
- IQGAP1 (IQ motif containing GTPase activating protein 1)
- KRAS (KRAS proto-oncogene, GTPase)
- LITAF (lipopolysaccharide induced TNF factor)
- MYH9 (myosin heavy chain 9)
- OSBPL2 (oxysterol binding protein like 2)
- PLCD3 (phospholipase C delta 3)
- PRMT8 (protein arginine methyltransferase 8)
- PTPN22 (protein tyrosine phosphatase non-receptor type 22)
- RAB21 (RAB21, member RAS oncogene family)
- RNF31 (ring finger protein 31)
- SHROOM4 (shroom family member 4)
- SLC4A1 (solute carrier family 4 member 1)
- STAC2 (SH3 and cysteine rich domain 2)
- SYAP1 (synapse associated protein 1)
- TH (tyrosine hydroxylase)
- TRAF2 (TNF receptor associated factor 2)
- TRAF5 (TNF receptor associated factor 5)

Genes annotated directly: is active in, IBA (15):
A0A3Q1M8A7 GM2A LOC513055 PTPN3 PTPN4 RGS13 RGS16 RGS18 RGS19 RGS2 RGS20 RGS21 RGS4 RGS5 SAMD10

Genes annotated directly: is active in, IEA (6):
GNA11 GNA12 JAK2 KAT2A LYN MYO1F

Genes annotated directly: is active in, IBA | located in, IEA (4):
- TRAF6 (TNF receptor associated factor 6)
- RGS1 (regulator of G protein signaling 1)
- AJAP1 (adherens junctions associated protein 1)
- STAC3 (SH3 and cysteine rich domain 3)

Genes annotated directly: located in, ISS (5):
KCNAB1, SNX5, MIEN1, KCNAB2, ALOX15

Further genes annotated to more specific terms (32):
A0A3Q1N9C3, JAK3, GPR88, GNGT2, GNA15, TIRAP, GNG4, GNA14, GNG10, GNG7, GNG5, PLEKHA4, GNAT1, GNB4, GNB1, LOC104968964, GNG14, GNB3, GNAT2, GNAL, GNGT1, GNG2, GNG11, GNG3, GNA13,
GNAS, GNG8, TGM3, GNB2, GNAT3, GNG12, GNG13

Identifier: GO:0009898
Synonyms: internal leaflet of plasma membrane; internal side of plasma membrane
Parent terms: is a cytoplasmic side of membrane; part of plasma membrane
Child terms with annotated genes: extrinsic component of cytoplasmic side of plasma membrane (39)
